# purine nucleoside bisphosphate biosynthetic process

Organism: Homo sapiens
Source: Harmonizome dataset GO Biological Process Annotations 2023
Set type: biological process
Association: gene-biological process associations from curated gene annotations
Measurement: association by literature curation

The chemical reactions and pathways resulting in the formation of a purine nucleoside bisphosphate, a compound consisting of a purine base linked to a deoxyribose or ribose sugar esterified with one phosphate group attached to each of two different hydroxyl groups on the sugar. (Gene Ontology, GO_0034033)

Genes (11):
DCAKD, ACAT1, SLC25A16, PANK3, ACOT7, PANK4, PPCS, PANK2, PANK1, PPCDC, COASY

Link: http://amigo.geneontology.org/amigo/term/GO_0034033
